# ZNF619 (zinc finger protein 619)

Organism: Homo sapiens
Source: ChEA3 tissue library, innate immunity
Content: genes co-expressed with the factor in samples of this tissue

Co-expressed genes (299):
ARL17A, LINC01347, AOPEP, G2E3, AP003068.18, ZNF490, ACOXL, USP28, PLG, P2RX5-TAX1BP3, GPR83, CNTRL, RP11-809N15.3, DLEU1, THADA, SPATA21, C1QTNF9, CEP295, RP11-294O2.1, DGKG, SLC1A6, RP11-428G5.7, AACS, TRNT1, FCRL3,
ZNF321P, GSTT4, RP11-58E21.1, ZNF81, RP11-507M3.1, RP11-762H8.2, ZNF876P, BHMT, TUBGCP4, RP11-274B21.1, CTD-2554C21.2, RP11-188C12.2, C4BPB, CHP2, LRRC18, BMS1P4, XKR5, RPL7L1P10, RP11-216M21.1, SLC22A2, A2ML1, RP11-432M8.5, ANGPT2, TTPA, EYS,
SLC30A2, LIPC, ZNF233, LRRC37A9P, RPL9P25, ANKLE1, PROM2, TRPM6, ZNF493, GNB5, PHB1P6, DENND2C, MDS2, CYP1A2, GPR4, RP11-583F2.1, ACTR3C, IGHVII-28-2, LINC00431, RDH16, AC009413.2, CASP8, ZNF225, RP11-2J18.1, AGMO,
TCEANC, EFCAB3, OR4F13P, CCL28, RP11-241F15.3, PROSER3, HSD17B2, IHO1, KIAA2012, RIMKLBP1, RP11-2I17.1, ZNF843, TAF8, H2BC19P, TUBA4B, NOX5, RP11-1277A3.2, RP11-432M8.2, TMPRSS11B, ZFP42, WDCP, GALR1, TAF1L, SP140, PRDM14,
FAM182B, TINAGL1, CNTNAP5, PCDHGB1, HOATZ, SPDYE18, AC004980.8, PCDHGA1, NXNL2, DUX4L17, RP1-274L7.4, EMSY, ARL17B, TMEM105, AL138479.3, TRBJ2-2P, IGHV2-70, PABIR3, PMS2P11, CA6, IGKV2-29, RP11-805L22.2, SFXN2, RP11-52I18.1, TUBB8P1,
GSG1, ZNF492, NT5C1B, N4BP2L2, GGNBP1, IGHJ3P, AC010287.1, SYCP1, OR7E21P, KIF6, CES1P2, TRBJ2-6, RP11-730B22.1, RP11-321E2.2, PDE6A, FANCD2P2, AL008723.1, SAXO2, ADAM18, PTP4A1P3, IZUMO1, TMPRSS3, RP4-758J24.4, RP11-347H15.3, RP11-98L12.2,
TRBVA, RP11-655M14.14, ASIC5, RP11-627D16.2, CATSPERG, PLIN5, AC091813.2, BUB1P1, GS1-388B5.6, MYCLP2, PRY2, PRY, GNAT3, PHB1P15, STRC, CLEC4M, AC000041.10, RFPL4AP6, DYNLL1P4, SLC35D4, DUX4L26, CFTR, RFPL2, ZCCHC9, RP3-449O17.1,
NKIRAS1, RP11-989E6.11, TMC7, RP11-1036F1.1, SLC10A1, IDSP1, RPL7P21, RP11-254B13.4, ATP5MC1P3, RIPOR2, SEC14L6, HHIP, MYH7B, MTND2P12, TPD52L1, LINC03042, KCNG4, BANF1P3, RP11-277P12.6, ZKSCAN7, TPI1P2, EVPL, SYDE2, ADAM5, PCDHB11,
UBE3D, PDE11A, SLIRP-OT1, CA5B, AC006335.11, HERC2P3, PATE4, PLEKHG7, LCN8, RP11-577H5.1, RP11-124L9.2, CSNK1A1P1, EFCAB11, CCN6, ADGRD2, PGBD2, BNIPL, ZNF850, ZNF525, AC007326.1, ZNF439, MTND4LP30, SLC19A4P, AC002310.11, WNT16,
PIDD1, ADGRF1, PMCHL1, CDC5L, RP11-452D2.2, CTF1, AC016712.1, CPHL1P, OLA1P3, NAPSA, LHFPL5, CDKL1, TSPAN10, ATP5F1AP10, FAM185A, MTND5P2, AC083899.1, SLC60A1, RERG, RP13-198D9.4, ACAD11, TMEM17, FNBP1P1, GLE1, SIGLEC8,
SCNN1G, RPL13AP7, BTBD7P1, SYCP2, LRAT, ZNF169, ADGRG2, OPRD1, AC074019.2, ACSBG1, UGT2B15, CNR2, GDF5-AS1, PTPN3, PGCKA1, ZIK1P1, C1orf87, AC017081.1, AC017081.3, PRDM5, CH17-472G23.2, ZNF440, CTD-2245F17.3, AMD1P4, RAD51D,
RPL21P120, RP11-453N18.1, AQP11, SPATA2P1, CTD-2623N2.3, SLC22A14, TMPRSS12, SAMD7, MYO3B, AGMAT, TMEM116, FTLP10, CATSPER2, PRKX, PCBD2, RINL, CORIN, TRPV3, GTF2IP13, WFDC1, ZNF765, DCDC1, TRIM69, TPH2
